Compounds and their targets, Probes & Drugs
Organism: Homo sapiens

PD231213: MAPT (biochemical pActivity 5.35); CFTR (cellular pActivity 6.1)
PPQ-102: MAPT (biochemical pActivity 5.35); CFTR (cellular pActivity 6.8)
PD229206: MAPT (biochemical pActivity 5.35); LMNA (biochemical pActivity 4.45); RXFP1 (biochemical pActivity 4.8)
PD038572: MAPT (biochemical pActivity 5.35); LMNA (biochemical pActivity 5.15); TP53 (biochemical pActivity 8.2)
PD231836: MAPT (biochemical pActivity 5.35); TGR (biochemical pActivity 5.15)
PD229731: MAPT (biochemical pActivity 5.35); TP53 (biochemical pActivity 4.6)
PD233344: MAPT (biochemical pActivity 5.35); TP53 (biochemical pActivity 5.7)
PD228068: MAPT (biochemical pActivity 5.38)
WAY-323093: MAPT (biochemical pActivity 5.38); FTL (biochemical pActivity 5.5)
PD226897: MAPT (biochemical pActivity 5.38); POLB (biochemical pActivity 6.05)
PD231648: MAPT (biochemical pActivity 5.38); TP53 (biochemical pActivity 5.0); POLB (biochemical pActivity 4.05)
WAY-627253: MAPT (biochemical pActivity 5.4)
PD228098: MAPT (biochemical pActivity 5.4)
PD229763: MAPT (biochemical pActivity 5.4)
PD231463: MAPT (biochemical pActivity 5.4)
PD233423: MAPT (biochemical pActivity 5.4)
PD233589: MAPT (biochemical pActivity 5.4)
WAY-305676: MAPT (biochemical pActivity 5.4); LEF (biochemical pActivity 5.1); TSHR (biochemical pActivity 5.8)
PD227640: MAPT (biochemical pActivity 5.4); TGR (biochemical pActivity 4.25); RXFP1 (biochemical pActivity 4.8)
PD228813: MAPT (biochemical pActivity 5.42); SMN1 (biochemical pActivity 4.6); TP53 (biochemical pActivity 6.1)
PD148293: MAPT (biochemical pActivity 5.45)
Antitrypanosomal agent 2: MAPT (biochemical pActivity 5.45)
PD227614: MAPT (biochemical pActivity 5.45)
PD227774: MAPT (biochemical pActivity 5.45)
PD227809: MAPT (biochemical pActivity 5.45)
PD227847: MAPT (biochemical pActivity 5.45)
PD228371: MAPT (biochemical pActivity 5.45)
PD229518: MAPT (biochemical pActivity 5.45)
PD233820: MAPT (biochemical pActivity 5.45)
WAY-353120: MAPT (biochemical pActivity 5.45); FFP (biochemical pActivity 4.05)
PD227762: MAPT (biochemical pActivity 5.45); LMNA (biochemical pActivity 5.25); TP53 (biochemical pActivity 7.5)
PD232577: MAPT (biochemical pActivity 5.45); LMNA (biochemical pActivity 7.6)
PD231596: MAPT (biochemical pActivity 5.45); SMN1 (biochemical pActivity 6.1)
PD234019: MAPT (biochemical pActivity 5.45); THRB (biochemical pActivity 5.95)
PD228540: MAPT (biochemical pActivity 5.45); TP53 (biochemical pActivity 4.6)
PD230824: MAPT (biochemical pActivity 5.45); TP53 (biochemical pActivity 4.95); TGR (biochemical pActivity 4.4)
PD229835: MAPT (biochemical pActivity 5.45); TP53 (biochemical pActivity 6.9); IMPA1 (biochemical pActivity 5.0)
PD231098: MAPT (biochemical pActivity 5.48); POLB (biochemical pActivity 6.5)
PD230913: MAPT (biochemical pActivity 5.48); TP53 (biochemical pActivity 4.95)
WAY-331955: MAPT (biochemical pActivity 5.5)
